tRNA (cytidine(4)/adenine(4)-2'-O-ribose)-methyltransferase activity
Schizosaccharomyces pombe, Gene Ontology annotations

Catalysis of the reaction: cytidine(4) in tRNA + S-adenosyl-L-methionine = 2'-O-methylcytidine(4) in tRNA + S-adenosyl-L-homocysteine + H+. Acts on  cytidine(4) on tRNAPro and tRNAGly(GCC), and on adenosine(4) in tRNAHis.

Identifier: GO:0140386
Parent terms: is a tRNA (adenine) methyltransferase activity; is a tRNA (cytidine) methyltransferase activity
Aspect: molecular function
Evidence codes: IEA electronic annotation; ISO sequence orthology

Genes annotated directly (1):
- trm13 (tRNA 2'-O-methyltransferase Trm13): enables, IEA; ISO
